Organism: Homo sapiens
Source: miEAA, miRTarBase mature

microRNAs (15):
- hsa-miR-185-5p
- hsa-miR-1915-3p
- hsa-miR-26b-5p
- hsa-miR-4436b-3p
- hsa-miR-4632-5p
- hsa-miR-4685-5p
- hsa-miR-4687-3p
- hsa-miR-548q
- hsa-miR-6721-5p
- hsa-miR-6735-5p
- hsa-miR-6764-5p
- hsa-miR-6765-3p
- hsa-miR-6837-5p
- hsa-miR-6879-5p
- hsa-miR-7843-5p

microRNA set: ABCG4
